# vitelliform macular dystrophy

Organism: Danio rerio
Source: Alliance of Genome Resources disease annotations
Evidence codes: IEA electronic annotation

A macular degeneration that it is characterized by the disruption of cells in a small area near the center of the retina, the macula and may cause progressive vision loss.

Associated genes (8):
- prph2a (peripherin 2a (retinal degeneration, slow)): implicated via orthology, IEA based on PRPH2 (Hsa)
- impg1b (interphotoreceptor matrix proteoglycan 1b): implicated via orthology, IEA based on IMPG1 (Hsa)
- htra1b (HtrA serine peptidase 1b): implicated via orthology, IEA based on HTRA1 (Hsa)
- impg2b (interphotoreceptor matrix proteoglycan 2b): implicated via orthology, IEA based on IMPG2 (Hsa), Impg2 (Mmu)
- htra1a (HtrA serine peptidase 1a): implicated via orthology, IEA based on HTRA1 (Hsa)
- best1 (bestrophin 1): implicated via orthology, IEA based on BEST1 (Hsa), Best1 (Mmu)
- impg2a (interphotoreceptor matrix proteoglycan 2a): implicated via orthology, IEA based on IMPG2 (Hsa), Impg2 (Mmu)
- prph2b (peripherin 2b (retinal degeneration, slow)): implicated via orthology, IEA based on PRPH2 (Hsa)

Identifier: DOID:0050661
Synonyms: juvenile-onset vitelliform macular dystrophy; vitelliform dystrophy; vitelliform macular dystrophies
Parent terms: is a macular degeneration; is a Hereditary Eye Diseases
